# GOBP_PYRIMIDINE_CONTAINING_COMPOUND_SALVAGE

Organism: Mus musculus
Source: MSigDB 2026.2.Mm, GO biological process

pyrimidine-containing compound salvage

Members (9):
Upp2, Tpk1, Uckl1, Uck1, Cda, Uck2, Upp1, Nme6, Tk1

Exact source: GO:0008655
